# positive regulation of dna metabolic process

Organism: Homo sapiens
Source: Harmonizome dataset GO Biological Process Annotations 2015
Set type: biological process

Any process that activates or increases the frequency, rate or extent of the chemical reactions and pathways involving DNA. (Gene Ontology, GO_0051054)

Genes (125):
MAS1, FGFR4, PLA2G1B, H2AX, TPR, BRCA1, INS, FOXM1, E2F7, PAK3, NPM2, ATRX, BMP5, KCTD13, GREM1, DNA2, RNF168, ATF1, MGMT, HRAS, BMP4, PFN1, AREG, HGF, PDGFC,
EPO, CEBPG, TINF2, INSR, KITLG, BMP6, PRKCG, BABAM1, IL4, TBX21, OGA, PCNA, SRC, EXOSC3, APEX1, IL6, PARM1, TGFB3, EYA3, PDGFB, CLCF1, PAXIP1, TNFSF13, ABRAXAS1, TNKS2,
TNFAIP1, PDGFRA, TOP2A, UBE2V2, RGCC, DHX36, BRCC3, UBE2N, SETMAR, BAX, CDC42, UCN, CD40, STAT6, TRIM28, KLF4, PDGFRB, ARRB2, PDGFA, CDC7, SPIDR, CD28, RAD51, CSF2, RNF8,
CDK2, PRDM9, BABAM2, CTC1, PRKD2, SIRT1, SHC1, NPAS2, UIMC1, TMEM161A, CACYBP, FGF10, ACD, IFNG, EYA1, MYC, NSD2, WRAP53, IGF1R, IL2, TNFSF4, TGFB1, RAC1, APLF, POT1,
IL3, PARP3, JUN, NOX4, STN1, CDK1, APBB1, DBF4B, CALR, TNKS, UBE2B, E2F8, GRHL2, IGF1, INO80, WIZ, PPARGC1A, STOML2, GLI1, GLI2, NUDT16, EGFR, TERF2, MAP2K4, EREG

Link: http://amigo.geneontology.org/amigo/term/GO:0051054
